CBI_303, allen brain
Homo sapiens, Human Reference Atlas ASCT+B tables

Located in: cerebellum
Organ: allen brain
References: Siletti, Kimberly et al. 2022. "Transcriptomic diversity of cell types across the adult human brain." bioRxiv. https://doi.org/10.1101/2022.10.12.511898; https://doi.org/10.1101/2022.10.12.511898

Gene markers (2):
- LYPD6 (LY6/PLAUR domain containing 6)
- RP11-265I24.1
